Set: Autocrine Cytokine/Chemokine Loops in Systemic Scleroderma
Species: Homo sapiens
Database: Enrichr library Elsevier Pathway Collection
Set type: genes taking part in a curated pathway
Resource: http://www.transgene.ru/disease-pathways/

Genes (33):
STAT3, IRAK1, FOS, IL1A, CCR2, EGR1, TGFBR2, MAP2K4, MAP3K1, PDGFRB, JUN, PDGFA, DAXX, PDGFC, TRAF6, IL1R1, PDGFRA, SRC, MAP3K5, SMAD3, TGFBR1, IRAK4, PDGFB, MAP2K6, NFKBIA,
MAP3K7, MYD88, IL1B, MAP2K3, CCL2, JAK2, MAPK14, TGFB1
